Set: krt16
Organism: Homo sapiens
Source: Harmonizome dataset GeneRIF Biological Term Annotations
Set type: biological term
Association: gene-biological term associations from literature-supported statements describing functions of genes
Measurement: association by literature curation
keratin 16, type I. The protein encoded by this gene is a member of the keratin gene family. The keratins are intermediate filament proteins responsible for the structural integrity of epithelial cells and are subdivided into cytokeratins and hair keratins. Most of the type I cytokeratins consist of acidic proteins which are arranged in pairs of heterotypic keratin chains and are clustered in a region of chromosome 17q12-q21. This keratin has been coexpressed with keratin 14 in a number of epithelial tissues, including esophagus, tongue, and hair follicles. Mutations in this gene are associated with type 1 pachyonychia congenita, non-epidermolytic palmoplantar keratoderma and unilateral palmoplantar verrucous nevus. [provided by RefSeq, Jul 2008] (NCBI Entrez Gene Database, 3868)

Genes (9):
AR, ESR2, GATA3, GBX2, KRT16, KRT6A, KRT6B, MMP28, WNT11
